Organism: Homo sapiens
Source: Harmonizome dataset GO Biological Process Annotations
Set type: biological process
Association: gene-biological process associations from curated gene annotations
Measurement: association by literature curation

Genes (13):
BRCA1, CTNNB1, CTR9, DNMT1, DNMT3B, GCG, KMT2A, MYB, OGT, PAXIP1, RTF1, SKIC8, SNW1

Gene list: positive regulation of histone h3-k4 methylation
Any process that activates or increases the frequency, rate or extent of the covalent addition of a methyl group to the lysine at position 4 of histone H3. (Gene Ontology, GO_0051571)
Link: http://amigo.geneontology.org/amigo/term/GO:0051571
